autosomal recessive nonsyndromic deafness 31
Homo sapiens, Alliance of Genome Resources disease annotations

An autosomal recessive nonsyndromic deafness that is characterized by prelingual onset and has material basis in mutation in the WHRN gene on chromosome 9q32.

Identifier: DOID:0110490
Synonyms: autosomal recessive deafness 31; AUTOSOMAL RECESSIVE NONSYNDROMIC HEARING LOSS 31; DFNB31; Whirler, Mouse, Homolog Of; WHRN-RELATED DISORDERS
Parent terms: is a autosomal recessive nonsyndromic deafness
Evidence codes: IAGP association of genotype and phenotype; IEA electronic annotation

Associated genes (1):
- WHRN (whirlin): implicated, IAGP | implicated via orthology, IEA based on Whrn (Mmu)
